CHRDL1 (Homo sapiens): relations recorded in MSigDB transcription factor motif sets

CHRDL1 has its expression controlled by ALX1; AR; CDC5L; EBF2; EGR1; EGR2; EGR3; ESR1; FOXA1; FOXO4; GFI1; GTF2A1; GTF2A2; HNF4A; LEF1; MAZ; MECOM; MYB; NKX2-1; PAX2; PAX4; PAX6; POU2F1; RORA; SP1.
CHRDL1 has its expression controlled by TBP; TCF3; TFAP2A; TFAP2C; TRAF4; ZHX2.